Organism: Sus scrofa
Source: Gene Ontology annotations
Aspect: biological process
Evidence codes: IEA electronic annotation

Genes annotated directly (3):
- CPT1B: involved in, IEA
- CPT2: involved in, IEA
- SLC25A20 (solute carrier family 25 member 20): involved in, IEA

GO term: carnitine shuttle
The transfer of acyl groups to and from acyl-CoA molecules to form O-acylcarnitine, which can exchange across the mitochondrial inner membrane with unacylated carnitine.
Identifier: GO:0006853
Parent terms: is a long-chain fatty acid transport; is a intracellular lipid transport; is a fatty acid transmembrane transport; is a mitochondrial transmembrane transport
